Organism: Homo sapiens
Source: Probes & Drugs

Targets (4):
- XPNPEP2 (X-prolyl aminopeptidase 2): inhibitor; biochemical pActivity 5.86
- XPNPEP1 (X-prolyl aminopeptidase 1): inhibitor; biochemical pActivity 4.68; cellular pActivity 4.75
- PEPD (peptidase D): biochemical pActivity 4.94
- LAP3 (leucine aminopeptidase 3): biochemical pActivity 6.52

Compound: apstatin
